# somite rostral/caudal axis specification

Organism: Homo sapiens
Source: Harmonizome dataset GO Biological Process Annotations
Set type: biological process
Association: gene-biological process associations from curated gene annotations
Measurement: association by literature curation

The establishment, maintenance and elaboration of the rostro-caudal axis of a somite, prior to the morphological formation of a somite boundary. (Gene Ontology, GO_0032525)

Genes (12):
- OTX2 (orthodenticle homeobox 2)
- SMAD4 (SMAD family member 4)
- EPB41L5 (erythrocyte membrane protein band 4.1 like 5)
- KDM6A (lysine demethylase 6A)
- FOXA2 (forkhead box A2)
- GDF3 (growth differentiation factor 3)
- LHX1 (LIM homeobox 1)
- RIPPLY1 (ripply transcriptional repressor 1)
- NRARP (NOTCH regulated ankyrin repeat protein)
- MESP2 (mesoderm posterior bHLH transcription factor 2)
- RIPPLY2 (ripply transcriptional repressor 2)
- TBX6 (T-box transcription factor 6)

Link: http://amigo.geneontology.org/amigo/term/GO:0032525
